Organism: Homo sapiens
Source: Human Phenotype Ontology gene annotations

Genes with this phenotype in their diseases (4):
- IFT27 (intraflagellar transport 27): Bardet-Biedl syndrome 19 (OMIM:615996, 1/1)
- HOXD13 (homeobox D13): synpolydactyly type 1 (OMIM:186000)
- GLI3 (GLI family zinc finger 3): Pallister-Hall syndrome (OMIM:146510, 14/17)
- NEK1 (NIMA related kinase 1): Orofaciodigital syndrome type 2 (ORPHA:2751, frequent)

Genes in whose patients this phenotype was looked for and not seen (1):
- GLI3 : Greig cephalopolysyndactyly syndrome (OMIM:175700, 0/51); polydactyly, postaxial, type A1 (OMIM:174200, 0/10)

Further genes annotated to more specific terms (11):
OFD1 KIF7 TOPORS TCTN3 FAM149B1 CPLANE1 INTU TMEM216 TMEM231 PDE6D KIAA0753

Phenotype: Y-shaped metacarpals
Y-shaped metacarpals are the result of a partial fusion of two metacarpal bones, with the two arms of the Y pointing in the distal direction. Y-shaped metacarpals may be seen in combination with polydactyly.
Identifier: HP:0006042
Synonyms: Y-shaped long bone of hand
Parent terms: is a Abnormal metacarpal morphology
Child terms with annotated genes: Central Y-shaped metacarpal (11)
